# mercury hypersensitive

Organism: Caenorhabditis elegans
Source: WormBase phenotype annotations

Animals respond to mercury at a lower concentration or a shorter exposure compared to control animals.

Genes whose perturbation gives this phenotype (1):
- dpy-7 (Cuticle collagen dpy-7): (RNAi) WBPaper00050227

Identifier: WBPhenotype:0002224
Parent terms: is a metal response variant; is a chemical hypersensitive
